# increased spliced cen-dg RNA level

Organism: Schizosaccharomyces pombe
Source: PomBase single-locus phenotype annotations

A cell phenotype observed in the vegetative growth phase of the life cycle in which spliced forms of RNAs transcribed from dg repeats in the centromere outer repeat region are present at higher levels than normal.

Genes whose perturbation gives this phenotype (3):
- clr4 (histone lysine H3-K9 methyltransferase (Suv39) Clr4): clr4delta (deletion, gel electrophoresis) PMID:28231281
- dcr1 (dicer): dcr1delta (deletion, gel electrophoresis) PMID:28231281
- cid12 (poly(A) polymerase Cid12): cid12delta (deletion, gel electrophoresis) PMID:28231281

Identifier: FYPO:0005978
Synonyms: increased level of spliced cen-dg RNA; increased level of spliced cen-dg transcripts; increased level of spliced centromeric dg repeat RNA; increased level of spliced centromeric dg repeat transcripts; increased spliced cen-dg RNA level during vegetative growth; increased spliced cen-dg transcript level
Parent terms: is a increased cen-dg RNA level
